# nose movement variant WBPhenotype:0002301

Organism: Caenorhabditis elegans
Source: WormEnrichr library Phenotypes WormBase 2018
Set type: genes associated with a phenotype

Genes (205):
syg-1, ins-30, rab-3, egl-42, ins-28, ser-2, unc-115, trp-2, dop-1, egl-11, egg-5, egl-47, gpa-10, acr-18, egl-31, F54E4.4, flp-3, gpa-3, dop-4, unc-63, npr-3, egl-4, unc-37, egl-5, gpa-9,
T14B1.1, ser-6, pdl-1, eat-16, flp-33, goa-1, lev-1, snf-10, hcf-1, egl-6, gpa-7, egl-12, ins-31, unc-42, gpb-2, ins-15, dnc-1, gpa-16, egl-49, unc-60, unc-80, unc-89, egl-30, egl-24, unc-44,
asic-2, unc-116, snf-5, unc-103, C27H5.10, flp-7, ins-3, egl-21, apb-1, tdc-1, sma-2, gpa-11, T10A3.5, unc-14, acr-23, egl-37, flp-20, 21ur-14233, ins-35, syg-2, T01B6.1, nlp-2, sma-3, unc-69, flr-1,
egl-14, unc-122, unc-55, unc-4, ins-25, unc-75, ins-22, nlp-8, tyra-3, daf-7, unc-16, egas-3, sem-4, gpa-8, asic-1, dpy-20, npr-20, flp-10, unc-104, daf-3, del-1, C29E6.8, acr-9, C38D9.2, vab-7,
cat-2, mec-10, egl-13, egl-46, nlp-12, trp-1, del-7, egl-40, 21ur-13027, unc-68, gpa-15, nlp-17, unc-26, unc-2, unc-1, unc-98, gpa-6, flp-28, ZK1010.t1, mir-124, ins-2, T10A3.2, unc-9, unc-10, nlp-15,
egl-20, unc-7, unc-127, srp-8, delm-1, ric-19, unc-105, unc-34, nlp-3, unc-30, acr-19, C15C8.8, nca-2, ins-4, flp-13, gpa-17, unc-38, nhr-95, W07E11.1, del-9, ets-10, egl-27, ins-27, tom-1, unc-101,
unc-76, trpa-1, mod-1, gpa-14, unc-40, lon-2, flp-19, snf-11, unc-77, npr-10, gpa-13, egl-7, gar-2, C02D4.9, snf-7, T19A6.1, egl-18, dop-3, unc-3, egl-1, dat-1, gld-1, npr-9, gon-2, ser-5,
egl-19, unc-108, gpa-2, nlp-14, flp-18, gpc-1, E02H1.1, flp-16, egl-10, sup-9, unc-86, npr-1, C27H5.9, unc-32, unc-118, nlp-1, mod-5, nlp-20, flp-11, acd-5, del-4, ocrl-1, acc-4, egl-15, flp-21,
M01A10.7, lev-8, C15C8.6, jnk-1, delm-2
